Organism: Sus scrofa
Source: Gene Ontology annotations
Aspect: biological process
Evidence codes: IEA electronic annotation

Genes annotated directly: involved in, IEA (5):
ACE2 SLC16A10 SLC36A4 SLC7A8 SLCO3A1

GO term: tryptophan transport
The directed movement of tryptophan, 2-amino-3-(1H-indol-3-yl)propanoic acid, into, out of or within a cell, or between cells, by means of some agent such as a transporter or pore.
Identifier: GO:0015827
Parent terms: is a amino acid transport; is a aromatic amino acid transport
